# Acute Generalized Exanthematous Pustulosis

Organism: Homo sapiens
Source: DisGeNET, all sources
Class: Disease or Syndrome

Score below 0.1, mostly text-mined (7):
IL36RN, HLA-A, HSPG2, IL17A, MX1, IL25, CARD14

UMLS: C0877055
